# intracellular cGMP-activated cation channel activity (GO:0005223)

Organism: Homo sapiens
Source: miEAA, GO Annotations indirect mature

microRNAs (42):
hsa-miR-2116-3p hsa-miR-638 hsa-miR-7158-3p hsa-miR-4713-3p hsa-miR-499b-5p hsa-miR-371a-5p hsa-miR-371b-5p hsa-miR-3177-5p hsa-miR-3611 hsa-miR-619-5p hsa-miR-6506-5p hsa-miR-3155a hsa-miR-373-5p hsa-miR-3922-5p hsa-miR-204-3p hsa-miR-3663-5p hsa-miR-6843-3p hsa-miR-4680-5p hsa-miR-320a-3p hsa-miR-4753-5p hsa-miR-450b-3p hsa-miR-372-5p hsa-miR-125b-5p hsa-miR-574-5p hsa-miR-4490
hsa-miR-3185 hsa-miR-6749-3p hsa-miR-484 hsa-miR-1252-5p hsa-miR-769-3p hsa-miR-616-5p hsa-miR-335-5p hsa-miR-892c-5p hsa-miR-1324 hsa-miR-203b-3p hsa-miR-4646-5p hsa-miR-4494 hsa-miR-3155b hsa-miR-6848-3p hsa-miR-3192-5p hsa-miR-4314 hsa-miR-6867-5p
